Organism: Homo sapiens
Source: Harmonizome dataset HMDB Metabolites of Enzymes
Set type: metabolite
Association: protein-metabolite associations by manual literature curation
Measurement: association by literature curation

Genes (34):
APOA1, APOA4, APOA5, APOB, APOC3, APOE, CD36, CEL, CES1, CETP, CPT1A, CPT1B, CPT2, DGAT1, DGAT2, LIPA, LIPC, LIPE, LIPF, LIPG, LPL, MGLL, MOGAT1, MOGAT2, MOGAT3,
MTTP, P4HB, PLB1, PNLIP, PNLIPRP1, PNLIPRP2, PNPLA3, PNPLA4, SLC27A1

Gene set: TG(16:0/18:3(9Z,12Z,15Z)/16:1(9Z))
Link: http://www.hmdb.ca/metabolites/HMDB44479
